BRISC complex
Canis lupus familiaris, Gene Ontology annotations

A protein complex that contains the FAM175B/ABRO1, BRCC3/BRCC36, BRE/BRCC45 and MERIT40/NBA1 proteins, and specifically cleaves K63-linked polyubiquitin chains.

Identifier: GO:0070552
Parent terms: is a nuclear protein-containing complex
Aspect: cellular component
Evidence codes: IBA biological aspect of ancestor; IEA electronic annotation

Genes annotated directly (2):
- BABAM1 (BRISC and BRCA1 A complex member 1): part of, IEA; IBA
- LOC610150 (lys-63-specific deubiquitinase BRCC36-like): part of, IEA; IBA

Genes annotated directly: part of, IEA (4):
ABRAXAS2, BABAM2, FUNDC2, SHMT2
